Disease: Paget disease of bone 6
Species: Mus musculus
Database: Alliance of Genome Resources disease annotations
Description: A Paget's disease of bone that is characterized by adult onset of bone pain associated with polyostotic bone lesions primarily affecting the axial skeleton and that has material basis in heterozygous mutation in the ZNF687 gene on chromosome 1q21.
Identifier: DOID:0081369
Synonyms: Paget's disease of bone 6; PDB6; ZNF687-related condition
Parent terms: is a autosomal dominant disease; is a Paget disease of bone
Evidence codes: IEA electronic annotation

Associated genes (1):
- Zfp687 (zinc finger protein 687): implicated via orthology, IEA based on ZNF687 (Hsa)
